integrin alpha6-beta4 complex
Mus musculus, Gene Ontology annotations

An integrin complex that comprises one alpha6 subunit and one beta4 subunit.

Identifier: GO:0034676
Synonyms: alpha6-beta4 integrin complex
Parent terms: is a integrin complex
Aspect: cellular component
Evidence codes: IBA biological aspect of ancestor; ISO sequence orthology

Genes annotated directly (1):
- Itga6 (integrin alpha 6): part of, IBA; ISO
